# dUTP catabolic process

Organism: Pseudomonas aeruginosa PAO1
Source: Gene Ontology annotations
Aspect: biological process
Evidence codes: IBA biological aspect of ancestor; IEA electronic annotation; ISS sequence or structural similarity

The chemical reactions and pathways resulting in the breakdown of dUTP, deoxyuridine (5'-)triphosphate.

Genes annotated directly (2):
- dut (deoxyuridine 5'-triphosphate nucleotidohydrolase): involved in, IEA; IBA; ISS PMID:346589
- PA0935 (nucleoside triphosphate pyrophosphohydrolase): involved in, IBA

Identifier: GO:0046081
Synonyms: dUTP breakdown; dUTP catabolism; dUTP degradation
Parent terms: is a deoxyribonucleoside triphosphate catabolic process; is a pyrimidine deoxyribonucleoside triphosphate catabolic process; is a pyrimidine deoxyribonucleotide catabolic process; is a dUTP metabolic process
